# ANKRD46

Organism: Homo sapiens
Source: Enrichr library BioPlex 2017
Set type: proteins that physically interact with the named protein or belong to its complex
Resource: http://bioplex.hms.harvard.edu/

Genes (20):
ADAM21, ADAM33, BMP5, CD1E, FAM3B, GML, GPHA2, INHBE, INSL5, MGRN1, PSG1, PSG3, PSG8, PTPRK, PVRIG, SLAMF1, SPACA3, ST3GAL1, TAFAZZIN, TSHB
